Organism: Homo sapiens
Source: Harmonizome dataset GO Biological Process Annotations 2025
Set type: biological process
Association: gene-biological process associations from curated gene annotations
Measurement: association by literature curation

Genes (1):
ALOX15B

Set: endocannabinoid signaling pathway
The series of molecular signals generated as a consequence of an endocannabinoid binding to a cell surface receptor. The pathway proceeds with the receptor transmitting the signal to a heterotrimeric G-protein complex and ends with regulation of a downstream cellular process, e.g. transcription. Endocannabinoids are small molecules derived from arachidonic acid, anandamide (arachidonoylethanolamide) and 2-arachidonoylglycerol. (Gene Ontology, GO_0071926)
Link: http://amigo.geneontology.org/amigo/term/GO:0071926
